DNA exonuclease activity
Macaca mulatta, Gene Ontology annotations

Catalysis of the sequential cleavage of mononucleotides from a free 5' or 3' terminus of a DNA molecule.

Identifier: GO:0004529
Parent terms: is a exonuclease activity; is a DNA nuclease activity
Child terms with annotated genes: DNA exonuclease activity, producing 5'-phosphomonoesters (26)
Aspect: molecular function
Evidence codes: IEA electronic annotation

Genes annotated directly (1):
- AEN (apoptosis enhancing nuclease): enables, IEA

Further genes annotated to more specific terms (26):
- A0A5F7ZTT7
- APEX1 (apurinic/apyrimidinic endodeoxyribonuclease 1)
- APEX2 (apurinic/apyrimidinic endodeoxyribonuclease 2)
- DCLRE1A (DNA cross-link repair 1A)
- DCLRE1B (DNA cross-link repair 1B)
- DCLRE1C (DNA cross-link repair 1C)
- EXD2 (exonuclease 3'-5' domain containing 2)
- EXO1 (exonuclease 1)
- EXO5 (exonuclease 5)
- ISG20 (interferon stimulated exonuclease gene 20)
- LOC719262
- MEIOB (meiosis specific with OB-fold)
- MGME1 (mitochondrial genome maintenance exonuclease 1)
- MRE11 (MRE11 homolog, double strand break repair nuclease)
- NME5 (NME/NM23 family member 5)
- NME7 (NME/NM23 family member 7)
- NME8 (NME/NM23 family member 8)
- PLD3 (phospholipase D family member 3)
- PLD4 (phospholipase D family member 4)
- POLE (DNA polymerase epsilon, catalytic subunit)
- POLG (DNA polymerase gamma, catalytic subunit)
- RAD9A (RAD9 checkpoint clamp component A)
- REXO2 (RNA exonuclease 2)
- TATDN1 (TatD DNase domain containing 1)
- TATDN3 (TatD DNase domain containing 3)
- TREX1 (three prime repair exonuclease 1)
